Gene group: F2R receptors (F2R)
Species: Homo sapiens
Database: HGNC gene groups
Description: Protease-activated receptors are a subfamily of related G protein-coupled receptors that are activated by cleavage of part of their extracellular domain. They are highly expressed in platelets, but also on endothelial cells, myocytes and neurons.
Identifier: HGNC group 219
Parent terms: subgroup of G protein-coupled receptors, Class A rhodopsin-like

Members (4):
- F2RL3 (F2R like thrombin or trypsin receptor 3)
- F2R (coagulation factor II thrombin receptor)
- F2RL1 (F2R like trypsin receptor 1)
- F2RL2 (coagulation factor II thrombin receptor like 2)
